sensory perception of smell
Canis lupus familiaris, Gene Ontology annotations

The series of events required for an organism to receive an olfactory stimulus, convert it to a molecular signal, and recognize and characterize the signal. Olfaction involves the detection of chemical composition of an organism's ambient medium by chemoreceptors. This is a neurological process.

Identifier: GO:0007608
Synonyms: olfaction; scent perception; sense of smell; smell perception
Parent terms: is a sensory perception of chemical stimulus
Child terms with annotated genes: detection of chemical stimulus involved in sensory perception of smell (737)
Aspect: biological process
Further genes annotated only to more specific terms: 562
Evidence codes: IBA biological aspect of ancestor; IEA electronic annotation

Genes annotated directly (3):
- LOC119869077 (olfactory receptor 1440-like): involved in, IBA; IEA
- NXNL2 (nucleoredoxin like 2): involved in, IBA; IEA
- SLC24A4 (solute carrier family 24 member 4): involved in, IBA; IEA

Genes annotated directly: involved in, IBA (172):
OR9K7, OR5W6, OR5K5, OR8J2B, OR8U3, LOC119865874, OR5AR1, OR5J2B, OR13A1, OR8B60, OR14J1, OR10V5, OR8C7, OR9S12, OR9G3, OR5D14, OR8G3, OR5M10, OR5M3C, LOC119864120, OR8B100, OR9S6, OR10V1, OR5W2, OR8K87,
LOC119864295, A0A8I3QNQ4, OR8B1K, A0A8I3NXL3, OR9S19, LOC483514, OR5AC1, OR8K7, OR9K2D, OR6B6, A0A8I3QNC3, OR9S11, OR9S22, OR5AK6, OR5A1, OR5AK8, OR5B24, OR5B2, Q95155, OR5P2, OR5H13, OR5D15, OR5K18, OR9S5, OR5T8,
OR5L1B, OR8U8, OR5L1, OR10Q2, OR5AS1, OR8B1M, OR10Q1, OR5M3, OR5W1, OR5H12, A0A8I3N5B3, OR5G3, OR5M12, OR8B12, OR8B1, A0A8I3QAX2, OR5T1B, OR5T2, OR8K54, OR5AK7, OR9M1, A0A8I3P3V6, OR8B1N, OR14I2, OR5H9,
LOC403898, LOC477589, OR9I2, OR12J1, OR9K2, OR9S20, A0A8I3P363, OR5F1, OR5M5, OR5B35, OR5J2, OR6B2C, OR8K1, OR9K1, OR5C1, A0A8I3NWZ8, OR8B3, LOC119865869, OR5H11, OR8G6, OR9S25, OR10V4, OR5B12, OR5T2B, OR5M8,
OR5D13, OR8D2, OR5D18, OR8J3, OR8K5, OR8D6, OR5T1, OR5AL2, A0A8I3NU88, OR8K86, OR8J2C, OR5P5, OR5W2B, OR5J1, OR8U9, OR5E1, OR5P4, OR9Q4, OR9S26, OR5AP2, OR5BS1, A0A8I3QQT1, OR8B1O, OR5L1C, A0A8I3P8B4,
OR8A1, OR5D17, OR5B33, LOC483515, OR5I1, OR5B3, OR6B2D, OR5G1, OR5B17, OR10W1, LOC119865984, OR5B2B, OR10V10, OR5G1B, OR5AC26, OR5M13, OR9K2C, OR8B1L, OR5B21, OR8D4, OR13L2, OR9G4, LOC119877821, OR9I1, OR5H16,
OR8K71, OR5W7, OR8J2, OR6B2, OR5B3B, LOC489315, OR5M13C, OR8D1, A0A8I3NP08, A0A8I3MXH8, OR5AQ1, OR8B9, OR5D3, OR9S16, OR8B1J, OR5AC27, OR5M9, OR5BA1, OR5K1, LOC119865872, OR5G5, OR8B58

Genes annotated directly: involved in, IEA (7):
- A0A8I3S476
- ANO9 (anoctamin 9)
- B2M (beta-2-microglobulin)
- GFY (golgi associated olfactory signaling regulator)
- OR10J5 (olfactory receptor 10J5)
- RIC8B (RIC8 guanine nucleotide exchange factor B)
- UBR3 (ubiquitin protein ligase E3 component n-recognin 3)
